GTEx eQTL 2025
Organism: Homo sapiens
Source: Harmonizome
Significance values for all gene-SNP pairs testing likelihood that SNP affects gene expression

chr1_34798461_G_A_b38: SMIM12
  SNP on Chromosome 1 (Genotype Tissue Expression, rs682362)
chr17_44708845_G_C_b38: DBF4B
  SNP on Chromosome 17 (Genotype Tissue Expression, rs61749923)
chr9_133251979_C_T_b38: ABO
  SNP on Chromosome 9 (Genotype Tissue Expression, rs12216891)
chr14_35749114_T_C_b38: RALGAPA1
  SNP on Chromosome 14 (Genotype Tissue Expression, rs12883079)
chr15_50703445_C_T_b38: SPPL2A
  SNP on Chromosome 15 (Genotype Tissue Expression, rs12913464)
chr11_64249463_C_A_b38: PPP1R14B
  SNP on Chromosome 11 (Genotype Tissue Expression, rs604203)
chr20_59388360_G_C_b38: EDN3
  SNP on Chromosome 20 (Genotype Tissue Expression, rs749389)
chr12_52217975_C_T_b38: KRT7
  SNP on Chromosome 12 (Genotype Tissue Expression, rs34217860)
chr1_228228900_G_C_b38: OBSCN
  SNP on Chromosome 1 (Genotype Tissue Expression, rs1771474)
chr8_144789533_A_C_b38: ZNF34
  SNP on Chromosome 8 (Genotype Tissue Expression, rs2280933)
chr15_30653848_G_GA_b38: GOLGA8Q
  SNP on Chromosome 15 (Genotype Tissue Expression, rs35079571)
chr3_48226335_T_C_b38: ZNF589
  SNP on Chromosome 3 (Genotype Tissue Expression, rs13097450)
chr6_43221907_G_A_b38: DNPH1
  SNP on Chromosome 6 (Genotype Tissue Expression, rs45448395)
chr8_42541861_C_T_b38: SMIM19
  SNP on Chromosome 8 (Genotype Tissue Expression, rs2923444)
chr19_34703217_C_T_b38: ZNF302
  SNP on Chromosome 19 (Genotype Tissue Expression, rs377288561)
chr12_64734929_C_T_b38: GNS
  SNP on Chromosome 12 (Genotype Tissue Expression, rs1244882)
chr17_43543788_T_A_b38: ETV4
  SNP on Chromosome 17 (Genotype Tissue Expression, rs55955027)
chr4_70537808_A_G_b38: AMTN
  SNP on Chromosome 4 (Genotype Tissue Expression, rs28525046)
chr1_21841783_G_T_b38: HSPG2
  SNP on Chromosome 1 (Genotype Tissue Expression, rs34470509)
chrX_56599664_T_A_b38: UBQLN2
  SNP on Chromosome X (Genotype Tissue Expression, rs2026013)
chr1_16010159_G_A_b38: CLCNKA
  SNP on Chromosome 1 (Genotype Tissue Expression, rs11578845)
chr9_33146395_C_A_b38: B4GALT1
  SNP on Chromosome 9 (Genotype Tissue Expression, rs10217770)
chr7_137432900_G_A_b38: PTN
  SNP on Chromosome 7 (Genotype Tissue Expression, rs6949081)
chr16_74562720_C_A_b38: GLG1
  SNP on Chromosome 16 (Genotype Tissue Expression, rs12927351)
chr9_117112751_T_A_b38: ASTN2
  SNP on Chromosome 9 (Genotype Tissue Expression, rs12683490)
chr12_56636902_C_T_b38: BAZ2A
  SNP on Chromosome 12 (Genotype Tissue Expression, rs1107479)
chr3_49352817_A_G_b38: GPX1
  SNP on Chromosome 3 (Genotype Tissue Expression, rs17650792)
chr6_166361201_A_G_b38: PRR18
  SNP on Chromosome 6 (Genotype Tissue Expression, rs9355574)
chr7_74822222_C_T_b38: GTF2IRD2B
  SNP on Chromosome 7 (Genotype Tissue Expression, rs801012)
chr18_80039768_T_C_b38: RBFA
  SNP on Chromosome 18 (Genotype Tissue Expression, rs78078340)
